Organism: Homo sapiens
Source: Gene Ontology annotations
Aspect: molecular function
Evidence codes: IBA biological aspect of ancestor; IDA direct assay; IEA electronic annotation

Genes annotated directly (6):
- DDX39B (DExD-box helicase 39B): enables, IDA PMID:18593880
- GEMIN5 (gem nuclear organelle associated protein 5): enables, IDA PMID:19377484; IDA PMID:27881601
- PRPF31 (pre-mRNA processing factor 31): enables, IDA PMID:16857676
- PRPF4 (pre-mRNA splicing tri-snRNP complex factor PRPF4): enables, IBA
- SART3 (spliceosome associated factor 3, U4/U6 recycling protein): enables, IDA PMID:12032085; IDA PMID:14749385
- SNU13 (small nuclear ribonucleoprotein 13): enables, IDA PMID:11081632; IDA PMID:16857676

Genes annotated directly: enables, IEA (20):
LOC105377596, Homo sapiens (human) non-protein coding lnc-HM13-3:1, Homo sapiens (human) ncRNA, LINC02580, LOC100132062, LOC107986528, C1RL-AS1, LOC124903091, CYP1B1-AS1, Homo sapiens (human) HSALNT0143440, USP2-AS1, LOC124904972, ATP1A1-AS1, LOC107986337, LOC105370088, Homo sapiens (human) novel transcript, Homo sapiens (human) non-coding RNA, LINC00265, ENO1-AS1, LOC124903931

Shown not to apply (1):
- SART3 : enables, IDA PMID:15314151

Complexes and other annotated entities (347):
- HSALNT0140858: enables, IEA
- HSALNT0269402: enables, IEA
- HSALNT0227264: enables, IEA
- HSALNT0252051: enables, IEA
- HSALNT0284800: enables, IEA
- HSALNT0122641: enables, IEA
- HSALNT0073443: enables, IEA
- HSALNT0146207: enables, IEA
- HSALNT0381274: enables, IEA
- non-protein coding lnc-AKT2-2:1: enables, IEA
- HSALNT0264683: enables, IEA
- HSALNT0154056: enables, IEA
- HSALNT0078442: enables, IEA
- HSALNT0085891: enables, IEA
- HSALNT0024936: enables, IEA
- HSALNT0086719: enables, IEA
- PREDICTED lncRNA (TCONS_00003442): enables, IEA
- HSALNT0241013: enables, IEA
- non-protein coding lnc-NDUFS5-4:1: enables, IEA
- HSALNT0123785: enables, IEA
- HSALNT0098360: enables, IEA
- HSALNT0123167: enables, IEA
- HSALNT0251735: enables, IEA
- HSALNT0060245: enables, IEA
- HSALNT0067372: enables, IEA
- non-protein coding lnc-MAP10-6:1: enables, IEA
- HSALNT0015518: enables, IEA
- HSALNT0123427: enables, IEA
- HSALNT0209234: enables, IEA
- HSALNT0136207: enables, IEA
- HSALNT0166727: enables, IEA
- HSALNT0177306: enables, IEA
- HSALNT0221825: enables, IEA
- HSALNT0209233: enables, IEA
- HSALNT0239200: enables, IEA
- non-protein coding lnc-ABCG5-4:1: enables, IEA
- HSALNT0085889: enables, IEA
- HSALNT0097948: enables, IEA
- HSALNT0283283: enables, IEA
- HSALNT0105939: enables, IEA
- HSALNT0177704: enables, IEA
- HSALNT0051432: enables, IEA
- HSALNT0187469: enables, IEA
- HSALNT0241035: enables, IEA
- HSALNT0286626: enables, IEA
- HSALNT0108685: enables, IEA
- non-protein coding lnc-HTR1D-1:1: enables, IEA
- HSALNT0009155: enables, IEA
- HSALNT0046442: enables, IEA
- HSALNT0135935: enables, IEA
- HSALNT0221551: enables, IEA
- HSALNT0160415: enables, IEA
- HSALNT0004989: enables, IEA
- HSALNT0144657: enables, IEA
- HSALNT0225894: enables, IEA
- HSALNT0199010: enables, IEA
- HSALNT0039227: enables, IEA
- non-protein coding lnc-AMMECR1L-3:1: enables, IEA
- HSALNT0030009: enables, IEA
- HSALNT0122230: enables, IEA
- HSALNT0017546: enables, IEA
- HSALNT0039335: enables, IEA
- HSALNT0175754: enables, IEA
- HSALNT0212540: enables, IEA
- HSALNT0051893: enables, IEA
- HSALNT0010650: enables, IEA
- HSALNT0243416: enables, IEA
- HSALNT0268826: enables, IEA
- HSALNT0210641: enables, IEA
- HSALNT0268028: enables, IEA
- HSALNT0026339: enables, IEA
- HSALNT0150454: enables, IEA
- HSALNT0329790: enables, IEA
- HSALNT0221550: enables, IEA
- HSALNT0072066: enables, IEA
- non-protein coding lnc-ST3GAL6-1:4: enables, IEA
- HSALNT0174351: enables, IEA
- non-coding RNA: enables, IEA
- HSALNT0175560: enables, IEA
- HSALNT0193953: enables, IEA
- HSALNT0092018: enables, IEA
- HSALNT0116588: enables, IEA
- HSALNT0098359: enables, IEA
- HSALNT0064110: enables, IEA
- HSALNT0111135: enables, IEA
- HSALNT0078105: enables, IEA
- HSALNT0075185: enables, IEA
- HSALNT0019795: enables, IEA
- HSALNT0381273: enables, IEA
- HSALNT0111476: enables, IEA
- HSALNT0229779: enables, IEA
- PREDICTED lncRNA (TCONS_00019049): enables, IEA
- HSALNT0161280: enables, IEA
- HSALNT0259924: enables, IEA
- HSALNT0041984: enables, IEA
- HSALNT0141087: enables, IEA
- non-protein coding lnc-PLA2G1B-2:1: enables, IEA
- HSALNT0185247: enables, IEA
- HSALNT0296673: enables, IEA
- HSALNT0073425: enables, IEA
- HSALNT0291560: enables, IEA
- HSALNT0059211: enables, IEA
- non-protein coding lnc-ST3GAL6-1:3: enables, IEA
- HSALNT0045530: enables, IEA
- HSALNT0122642: enables, IEA
- novel transcript, sense intronic to FBXO16: enables, IEA
- U6 snRNA from Homo sapiens (PDB 8QXD, chain 6): enables, IEA
- HSALNT0165700: enables, IEA
- non-protein coding lnc-ERI1-11:9: enables, IEA
- non-protein coding lnc-AMMECR1L-3:2: enables, IEA
- HSALNT0060109: enables, IEA
- HSALNT0324299: enables, IEA
- non-protein coding lnc-METTL14-3:11: enables, IEA
- HSALNT0141563: enables, IEA
- HSALNT0103125: enables, IEA
- HSALNT0273347: enables, IEA
- HSALNT0115228: enables, IEA
- HSALNT0158003: enables, IEA
- HSALNT0126550: enables, IEA
- HSALNT0285615: enables, IEA
- HSALNT0091959: enables, IEA
- HSALNT0152863: enables, IEA
- HSALNT0073442: enables, IEA
- HSALNT0285419: enables, IEA
- HSALNT0063951: enables, IEA
- HSALNT0057192: enables, IEA
- HSALNT0143089: enables, IEA
- HSALNT0208988: enables, IEA
- HSALNT0188640: enables, IEA
- non-protein coding lnc-WNT10A-4:3: enables, IEA
- novel transcript: enables, IEA
- HSALNT0055963: enables, IEA
- HSALNT0231272: enables, IEA
- HSALNT0253608: enables, IEA
- non-protein coding lnc-CEP57L1-3:1: enables, IEA
- HSALNT0050797: enables, IEA
- HSALNT0232746: enables, IEA
- U6: enables, IEA
- HSALNT0159801: enables, IEA
- HSALNT0229773: enables, IEA
- HSALNT0137273: enables, IEA
- HSALNT0066797: enables, IEA
- HSALNT0082199: enables, IEA
- HSALNT0096702: enables, IEA
- HSALNT0232855: enables, IEA
- HSALNT0245273: enables, IEA
- HSALNT0262354: enables, IEA
- HSALNT0138726: enables, IEA
- HSALNT0250796: enables, IEA
- HSALNT0407529: enables, IEA
- HSALNT0115825: enables, IEA
- HSALNT0153946: enables, IEA
- HSALNT0043406: enables, IEA
- HSALNT0143335: enables, IEA
- non-protein coding lnc-ANKRD30BL-3:3: enables, IEA
- HSALNT0008447: enables, IEA
- HSALNT0031409: enables, IEA
- HSALNT0062050: enables, IEA
- HSALNT0136206: enables, IEA
- long intergenic non-protein coding RNA 2584: enables, IEA
- HSALNT0152862: enables, IEA
- novel transcript, antisense to ORAI1: enables, IEA
- non-protein coding lnc-LYPD6-2:8: enables, IEA
- HSALNT0022464: enables, IEA
- HSALNT0018521: enables, IEA
- HSALNT0124750: enables, IEA
- HSALNT0086178: enables, IEA
- HSALNT0140857: enables, IEA
- HSALNT0221578: enables, IEA
- HSALNT0159042: enables, IEA
- HSALNT0168533: enables, IEA
- HSALNT0258363: enables, IEA
- HSALNT0365175: enables, IEA
- HSALNT0087546: enables, IEA
- HSALNT0146977: enables, IEA
- HSALNT0267396: enables, IEA
- HSALNT0204333: enables, IEA
- HSALNT0098955: enables, IEA
- HSALNT0101972: enables, IEA
- HSALNT0287853: enables, IEA
- HSALNT0381272: enables, IEA
- HSALNT0094693: enables, IEA
- HSALNT0386364: enables, IEA
- HSALNT0180850: enables, IEA
- HSALNT0284801: enables, IEA
- non-protein coding lnc-EED-4:1: enables, IEA
- HSALNT0175755: enables, IEA
- DLGAP1 antisense RNA 3: enables, IEA
- HSALNT0407530: enables, IEA
- HSALNT0013244: enables, IEA
- HSALNT0219398: enables, IEA
- HSALNT0031696: enables, IEA
- HSALNT0085890: enables, IEA
- HSALNT0185939: enables, IEA
- HSALNT0284764: enables, IEA
- HSALNT0140099: enables, IEA
- HSALNT0188964: enables, IEA
- non-protein coding lnc-PCSK1-1:2: enables, IEA
- HSALNT0104192: enables, IEA
- HSALNT0128148: enables, IEA
- HSALNT0105940: enables, IEA
- HSALNT0030916: enables, IEA
- HSALNT0346610: enables, IEA
- HSALNT0258360: enables, IEA
- HSALNT0200550: enables, IEA
- HSALNT0176499: enables, IEA
- non-protein coding lnc-VMP1-8:1: enables, IEA
- HSALNT0223948: enables, IEA
- HSALNT0055371: enables, IEA
- HSALNT0141371: enables, IEA
- Homo sapiens: enables, IEA
- HSALNT0070003: enables, IEA
- HSALNT0061183: enables, IEA
- HSALNT0294860: enables, IEA
- HSALNT0060110: enables, IEA
- HSALNT0405654: enables, IEA
- HSALNT0031787: enables, IEA
- ATOH7: enables, IEA
- HSALNT0060879: enables, IEA
- non-protein coding lnc-MRPS14-1:3: enables, IEA
- HSALNT0254446: enables, IEA
- HSALNT0071047: enables, IEA
- HSALNT0252531: enables, IEA
- HSALNT0017841: enables, IEA
- HSALNT0016806: enables, IEA
- HSALNT0102643: enables, IEA
- HSALNT0190377: enables, IEA
- HSALNT0030008: enables, IEA
- HSALNT0112930: enables, IEA
- HSALNT0031794: enables, IEA
- HSALNT0405657: enables, IEA
- HSALNT0160413: enables, IEA
- HSALNT0175896: enables, IEA
- HSALNT0032382: enables, IEA
- HSALNT0138131: enables, IEA
- non-protein coding lnc-MLLT10-8:1: enables, IEA
- non-protein coding lnc-NBN-2:1: enables, IEA
- HSALNT0339134: enables, IEA
- HSALNT0094983: enables, IEA
- non-protein coding lnc-MRPS14-1:6: enables, IEA
- HSALNT0024628: enables, IEA
- HSALNT0013697: enables, IEA
- HSALNT0003801: enables, IEA
- non-protein coding lnc-ST3GAL6-1:5: enables, IEA
- HSALNT0221823: enables, IEA
- HSALNT0205835: enables, IEA
- HSALNT0121843: enables, IEA
- HSALNT0221824: enables, IEA
- HSALNT0086243: enables, IEA
- HSALNT0163475: enables, IEA
- HSALNT0313102: enables, IEA
- HSALNT0153723: enables, IEA
- HSALNT0175756: enables, IEA
- HSALNT0254127: enables, IEA
- HSALNT0259861: enables, IEA
- HSALNT0146948: enables, IEA
- HSALNT0187414: enables, IEA
- HSALNT0152857: enables, IEA
- HSALNT0102103: enables, IEA
- HSALNT0264887: enables, IEA
- non-protein coding lnc-MAP10-6:2: enables, IEA
- HSALNT0221816: enables, IEA
- HSALNT0307287: enables, IEA
- HSALNT0159032: enables, IEA
- HSALNT0116535: enables, IEA
- HSALNT0057188: enables, IEA
- HSALNT0064948: enables, IEA
- HSALNT0140856: enables, IEA
- HSALNT0025492: enables, IEA
- HSALNT0111267: enables, IEA
- HSALNT0277009: enables, IEA
- HSALNT0222200: enables, IEA
- HSALNT0055024: enables, IEA
- HSALNT0121174: enables, IEA
- HSALNT0208985: enables, IEA
- HSALNT0282516: enables, IEA
- HSALNT0110797: enables, IEA
- HSALNT0052055: enables, IEA
- HSALNT0124085: enables, IEA
- HSALNT0405653: enables, IEA
- HSALNT0062071: enables, IEA
- HSALNT0078444: enables, IEA
- HSALNT0212747: enables, IEA
- HSALNT0405655: enables, IEA
- HSALNT0273346: enables, IEA
- non-protein coding lnc-LRRTM1-14:1: enables, IEA
- HSALNT0211511: enables, IEA
- HSALNT0214375: enables, IEA
- non-protein coding lnc-LYPD6-2:14: enables, IEA
- HSALNT0056941: enables, IEA
- HSALNT0125375: enables, IEA
- HSALNT0010657: enables, IEA
- HSALNT0258361: enables, IEA
- HSALNT0175426: enables, IEA
- non-protein coding lnc-WNT10A-4:1: enables, IEA
- HSALNT0135107: enables, IEA
- HSALNT0286332: enables, IEA
- HSALNT0084942: enables, IEA
- HSALNT0182040: enables, IEA
- HSALNT0187615: enables, IEA
- HSALNT0308550: enables, IEA
- HSALNT0098954: enables, IEA
- HSALNT0111271: enables, IEA
- HSALNT0123691: enables, IEA
- HSALNT0005121: enables, IEA
- HSALNT0313101: enables, IEA
- HSALNT0239726: enables, IEA
- HSALNT0284425: enables, IEA
- HSALNT0073987: enables, IEA
- HSALNT0111787: enables, IEA
- HSALNT0272177: enables, IEA
- HSALNT0283853: enables, IEA
- non-protein coding lnc-TF-3:1: enables, IEA
- HSALNT0032374: enables, IEA
- HSALNT0070657: enables, IEA
- HSALNT0090234: enables, IEA
- HSALNT0134887: enables, IEA
- HSALNT0407531: enables, IEA
- HSALNT0150917: enables, IEA
- HSALNT0254152: enables, IEA
- HSALNT0405656: enables, IEA
- HSALNT0094990: enables, IEA
- HSALNT0074326: enables, IEA
- non-protein coding lnc-BARX2-3:1: enables, IEA
- HSALNT0073444: enables, IEA
- HSALNT0296672: enables, IEA
- HSALNT0381910: enables, IEA
- non-protein coding lnc-DPRX-2:1: enables, IEA
- non-protein coding lnc-CCDC32-3:1: enables, IEA
- HSALNT0285507: enables, IEA
- HSALNT0034135: enables, IEA
- HSALNT0122640: enables, IEA
- non-protein coding lnc-MPP7-9:2: enables, IEA
- HSALNT0043408: enables, IEA
- HSALNT0208478: enables, IEA
- HSALNT0159838: enables, IEA
- HSALNT0041751: enables, IEA
- HSALNT0282650: enables, IEA
- HSALNT0197937: enables, IEA
- HSALNT0258362: enables, IEA
- HSALNT0160414: enables, IEA
- HSALNT0123838: enables, IEA
- HSALNT0152858: enables, IEA
- HSALNT0031788: enables, IEA
- HSALNT0019794: enables, IEA
- HSALNT0116584: enables, IEA
- HSALNT0009091: enables, IEA

GO term: U4 snRNA binding
Binding to a U4 small nuclear RNA (U4 snRNA).
Identifier: GO:0030621
Parent terms: is a snRNA binding
